# CTBP1-DT

Organism: Homo sapiens
Source: Enrichr library lncHUB lncRNA Co-Expression
Set type: genes whose expression correlates most with the named gene across public RNA-seq samples
Resource: https://amp.pharm.mssm.edu/lnchub/

Genes (100):
NELFA RAB28 MGRN1 SEC22C RETREG2 MXD4 CCDC27 VPS35L RNF4 VPS39 GRK4 PHF12 PIGG TMEM175 MAEA RFC1 CTBP1 MED28 TMEM128 HTT CREBBP FAM193A ZNF646 ERCC4 DCAF16
ZKSCAN2 ZNF862 FBXW8 NSD2 LETM1 SMARCC2 ZNF512B SLC39A9 CCDC149 UVSSA SCARB2 TRAM1L1 MTCL2 ZNF500 GLYR1 TECPR2 NEK9 ZNF174 SLC30A9 NUTM2D IFT70A MRFAP1L1 ZNF827 ADD1 FAM120C
BBS1 MAN2B2 ELMO2 PCGF3 ZNF721 DET1 ZNF517 ZNF785 RUSF1 ZNF747 NUTM2A ZC3H10 TIGD7 KIAA0319L TBC1D9B MRFAP1 ZNF594 TMEM129 ZBTB22 EXD2 PEX12 BOD1L1 ULK2 INCA1 GNPDA2
VPS52 NUMA1 DCAF8 COQ7 EXOC7 TBCK ZFAND3 ZNF491 TAPT1 RNF40 ZBTB14 KIAA0232 SLC35E2B ZFP41 KLHL22 GAK SLC35E2A ZNF718 PRRC2A ZBTB49 CENPBD1P HAUS3 TIGD6 TADA2B KCTD18
